microRNA set: MMS22L
Species: Homo sapiens
Database: miEAA, NPInter precursor

microRNAs (2):
hsa-mir-320a hsa-mir-216b
